TNFRSF8
Homo sapiens, miEAA, NPInter mature

microRNAs (22):
- hsa-miR-33a-3p
- hsa-miR-520b-3p
- hsa-miR-373-3p
- hsa-miR-494-3p
- hsa-miR-302e
- hsa-miR-520d-5p
- hsa-miR-301a-3p
- hsa-miR-302b-3p
- hsa-miR-3666
- hsa-miR-520a-5p
- hsa-miR-520e-3p
- hsa-miR-4295
- hsa-miR-454-3p
- hsa-miR-33b-3p
- hsa-miR-382-5p
- hsa-miR-302d-3p
- hsa-miR-130b-3p
- hsa-miR-301b-3p
- hsa-miR-130a-3p
- hsa-miR-302a-3p
- hsa-miR-520c-3p
- hsa-miR-372-3p
